Disease: Bovine Tuberculosis
Species: Mus musculus
Database: Rat Genome Database disease ontology annotations
Description: An infection of cattle caused by MYCOBACTERIUM BOVIS. It is transmissible to man and other animals.
Identifier: DOID:9001011
Synonyms: Bovine Tuberculoses
Parent terms: is a tuberculosis; is a Cattle Diseases
Evidence codes: IMP mutant phenotype; ISO sequence orthology

Genes annotated directly (2):
- Il23a (interleukin 23, alpha subunit p19): IMP PMID:16923792
- Il4 (interleukin 4): ISO from CTD PMID:17387165
